abnormal embryonic tissue morphology
Mus musculus, Mouse Genome Informatics, Mammalian Phenotype annotations of single-gene genotypes

any structural anomaly of the embryonic tissue part of the whole embryo

Identifier: MP:0002085
Synonyms: embryogenesis: embryonic tissue dysmorphology
Parent terms: is a abnormal embryo morphology
Child terms with annotated genes: abnormal somite development (219); abnormal neural tube morphology (606); abnormal primitive streak morphology (202); abnormal pluripotent precursor cell morphology (41); abnormal notochord morphology (67); abnormal tail bud morphology (33); abnormal pharyngeal arch morphology (177); abnormal egg cylinder morphology (99); disorganized embryonic tissue (32); abnormal prechordal plate morphology (9); abnormal limb bud morphology (94); abnormal neural plate morphology (28); abnormal pharyngeal pouch morphology (9); abnormal mesenchyme morphology (77); abnormal mesonephros morphology (72); abnormal anterior definitive endoderm morphology (5); abnormal embryonic cloaca morphology (7); abnormal neural fold morphology (49); abnormal head fold morphology (61); abnormal gonadal ridge morphology (6); abnormal urogenital fold morphology (2); abnormal bilaminar embryonic disk morphology (98); abnormal septum transversum morphology (3); abnormal pleuropericardial membrane morphology (2); embryo tissue necrosis (38); embryo cyst (12); abnormal germ layer morphology (162)
Further genes annotated only to more specific terms: 984

Genes whose perturbation gives this phenotype (172):
- Axin1: Axin1<Fu-Tg1>/Axin1<Fu-Tg1> PMID:8536979; Axin1<Fu-ki>/Axin1<Fu-ki> PMID:18113441; Axin1<tm1.2Dic>/Axin1<tm1.2Dic> PMID:21344612
- Traip: Traip<tm1Jarh>/Traip<tm1Jarh> PMID:17927961
- Rad51 (RAD51 recombinase): Rad51<tm1Hst>/Rad51<tm1Hst> PMID:8943369
- Pknox1: Pknox1<tm1Fbla>/Pknox1<tm1Fbla> PMID:20826531
- Etv2: Etv2<Gt(141.1H7)Cmhd>/Etv2<Gt(141.1H7)Cmhd> PMID:19129488
- Wasf2: Wasf2<tm1Fwa>/Wasf2<tm1Fwa> PMID:12853475
- Fgf10 (fibroblast growth factor 10): Fgf10<tm1Ska>/Fgf10<tm1Ska> PMID:16720875; Fgf10<tm1Ska>/Fgf10<Tg(Myl3-lacZ)24Buck> PMID:16720875
- Ago2: Ago2<Gt(XE344)Byg>/Ago2<Gt(XE344)Byg> PMID:17418524
- Tlx2: Tlx2<tm1Ut>/Tlx2<tm1Ut> PMID:9550720
- Men1: Men1<tm1Zqw>/Men1<tm1Zqw> PMID:12782272
- Sbds: Sbds<tm1Jrom>/Sbds<tm1Jrom> PMID:16914746
- Brca1: Brca1<tm1Arge>/Brca1<tm1Arge> PMID:9171368; Brca1<tm1Cxd>/Brca1<tm1Cxd> PMID:9872327; Brca1<tm1Mak>/Brca1<tm1Mak> PMID:8674108; 2 more
- Cse1l: Cse1l<tm1Ipa>/Cse1l<tm1Ipa> PMID:11564884
- Rere: Rere<om>/Rere<om> PMID:14645126; Rere<om>/Rere<Gt(PTO26)1Byg> PMID:14645126
- Adnp: Adnp<tm1Goz>/Adnp<tm1Goz> PMID:12888219
- Thbd: Thbd<tm1Rdr>/Thbd<tm1Rdr> PMID:7846065
- Npm2 (nucleophosmin/nucleoplasmin 2): Npm2<tm1Zuk>/Npm2<tm1Zuk> PMID:12714744
- Max: Max<tm1Rdp>/Max<tm1Rdp> PMID:10640271
- Amn: Amn<amn>/Amn<amn> PMID:9825865
- Bmp5: Bmp5<se>/Bmp5<se> PMID:5692092; Bmp5<se-Ca>/Bmp5<se-Ca> PMID:5692092
- Klf2: Klf2<tm1Jml>/Klf2<tm1Jml> PMID:9367982
- Evx1: Evx1<tm1Mrc>/Evx1<tm1Mrc> PMID:7958869
- Numb: Numb<tm1.1Zili>/Numb<tm1.1Zili> PMID:11412999
- Birc5: Birc5<tm1Vaux>/Birc5<tm1Vaux> PMID:11084331
- Epb41l5: Epb41l5<Gt(AE0088)Wtsi>/Epb41l5<Gt(AE0088)Wtsi> PMID:17507402
- Hectd1: Hectd1<Gt(XC266)Byg>/Hectd1<Gt(XC266)Byg> PMID:17442300
- Wnt5a: Wnt5a<tm1Amc>/Wnt5a<tm1Amc> PMID:10021340
- Aldh1a2: Aldh1a2<tm1Ipc>/Aldh1a2<tm1Ipc> PMID:10192400
- Mixl1: Mixl1<tm1Robb>/Mixl1<tm1Robb> PMID:12117810; Mixl1<tm1.1Robb>/Mixl1<tm1.1Robb> PMID:12117810
- Bard1 (BRCA1 associated RING domain 1): Bard1<tm1Thl>/Bard1<tm1Thl> PMID:12832489
- Yap1: Yap1<tm1Smil>/Yap1<tm1Smil> PMID:16354681
- Cubn: Cubn<tm1Sarg>/Cubn<tm1Sarg> PMID:16787536
- Mnat1: Mnat1<tm1Tpm>/Mnat1<tm1Tpm> PMID:11387217
- Atp6v0c: Atp6v0c<tm1Hka>/Atp6v0c<tm1Hka> PMID:11112332
- Slc31a1: Slc31a1<tm1Jgt>/Slc31a1<tm1Jgt> PMID:11391004
- Gpx4: Gpx4<tm4Marc>/Gpx4<tm4Marc> PMID:25922076
- Uba3: Uba3<tm1Tchi>/Uba3<tm1Tchi> PMID:11696557
- Porcn: Porcn<Gt(CSD256)Byg>/Y
- Pnpla6: Pnpla6<tm1Mos>/Pnpla6<tm1Mos> PMID:14749382
- Hira: Hira<tm1Pjs>/Hira<tm1Pjs> PMID:11884616
- Daxx: Daxx<tm1Led>/Daxx<tm1Led> PMID:10444590
- Nr4a3: Nr4a3<tm1Wnt>/Nr4a3<tm1Wnt> PMID:13129926; Nr4a3<tm1Wnt>/Nr4a3<+> PMID:13129926
- Zbtb17: Zbtb17<tm1Elr>/Zbtb17<tm1Elr> PMID:14560010
- Prkar1a: Prkar1a<tm1Gsm>/Prkar1a<tm1Gsm> PMID:12004056
- Elp1: Elp1<Gt(BGB184)Byg>/Elp1<Gt(BGB184)Byg> PMID:19015235
- Zic3: Zic3<tm1Bca>/Zic3<tm1Bca> PMID:16397896; Zic3<tm1Bca>/Y PMID:16397896
- Foxf1: Foxf1<tm1Pca>/Foxf1<tm1Pca> PMID:11124112
- Elof1 (ELF1 homolog, elongation factor 1): Elof1<tm1.1(KOMP)Vlcg>/Elof1<tm1.1(KOMP)Vlcg> PMID:31276560
- Akap17b: Akap17b<Gt(RRI131)Byg>/Y
- Ttbk2: Ttbk2<bby>/Ttbk2<bby> PMID:23141541
- Lamtor2: Lamtor2<tm1.2Lah>/Lamtor2<tm1.2Lah> PMID:17178906
- Chuk: Chuk<tm1Ver>/Chuk<tm1Ver> PMID:10346820
- Ctdnep1: Ctdnep1<tm1Ryn>/Ctdnep1<tm1Ryn> PMID:23469192; Ctdnep1<tm2Ryn>/Ctdnep1<tm2Ryn> PMID:23469192
- Stk35: Stk35<tm1Kll>/Stk35<tm1Kll> PMID:29970477
- Knk: Knk/Knk PMID:19877283
- Cyp26b1: Cyp26b1<tm1Dcp>/Cyp26b1<tm1Dcp> PMID:25102060
- Sall4: Sall4<tm1Tre>/Sall4<tm1Tre> PMID:17060609; Sall4<tm2Ryn>/Sall4<tm2Ryn> PMID:16790473
- Taf10: Taf10<tm1.1Lzt>/Taf10<tm1.1Lzt> PMID:12773572
- Nodal: Nodal<tm1Mku>/Nodal<tm1.1Mku> PMID:11311163; Nodal<TgR(MPSVNeo)413.dRob>/Nodal<TgR(MPSVNeo)413.dRob> PMID:1879365; Nodal<tm1Rob>/Nodal<tm1Rob> PMID:8610012
- Ovol2: Ovol2<tm1Sito>/Ovol2<tm1Sito> PMID:17573777
- Cdh1: Cdh1<tm1Kem>/Cdh1<tm1Kem> PMID:8058792; Cdh1<tm5(Cdh2)Kem>/Cdh1<tm5(Cdh2)Kem> PMID:17138661
- Plpp3: Plpp3<tm1Stw>/Plpp3<tm1Stw> PMID:12925589
- F3: F3<tm1Dco>/F3<tm1Dco> PMID:8779717
- Foxn1: Foxn1<nu>/Foxn1<nu> PMID:7405870
- Tln1: Tln1<tm1Crit>/Tln1<tm1Crit> PMID:11084655
- Palb2: Palb2<Gt(CG0691)Wtsi>/Palb2<Gt(CG0691)Wtsi> PMID:20484223
- Fbxw7as1: Fbxw7as1<tm1Opaz>/Fbxw7as1<tm1Opaz> PMID:16293765
- Tnnt2: Tnnt2<tm1Mmto>/Tnnt2<tm1Mmto> PMID:18671960
- Smad5: Smad5<tm1Zuk>/Smad5<tm1Zuk> PMID:10079226
- Cox17: Cox17<tm1Kako>/Cox17<tm1Kako> PMID:12370308
- Os: Os/Os<+>
- Notch1 (notch 1): Notch1<tm1Pst>/Notch1<tm1Pst> PMID:16885355
- Rnf111: Rnf111<em2Fzh>/Rnf111<em2Fzh> PMID:38874713
- Pes1: Pes1<tm1Sad>/Pes1<tm1Sad> PMID:12237316
- Fkbp10: Fkbp10<tm2a(EUCOMM)Wtsi>/Fkbp10<tm2a(EUCOMM)Wtsi> PMID:24777781
- Chrd: Chrd<tm1Emdr>/Chrd<tm1Emdr> PMID:12810603
- Otx2: Otx2<tm1Pas>/Otx2<tm1Pas> PMID:7588062
- Apc: Apc<tm2Mmt>/Apc<tm3Mmt> PMID:12645927
- Msx1 (msh homeobox 1): Msx1<tm2.1(cre/ERT2)Bero>/Msx1<tm1Bero> PMID:23090744
- Mdm2: Mdm2<tm1Bay>/Mdm2<tm1Bay> PMID:7477327; Mdm2<tm1Glo>/Mdm2<tm1Glo> PMID:7477326
- l4Jus9: l4Jus9/l4Jus9 PMID:16466971
- Fdxr: Fdxr<tm1Xch>/Fdxr<tm1Xch> PMID:28747430
- Ubr2: Ubr2<tm1Ytkw>/Ubr2<tm1Ytkw> PMID:14585983
- Ppm1b: Ppm1b<tm1.1Tamu>/Ppm1b<tm1.1Tamu> PMID:17499977
- Smad4: Smad4<tm1Cxd>/Smad4<tm1Cxd> PMID:9520423; Smad4<tm1Mak>/Smad4<tm1Mak> PMID:9420335
- Smad2: Smad2<tm2Enl>/Smad2<+> PMID:9655392; Smad2<tm1Enl>/Smad2<+> PMID:9655392; Smad2<tm1Rob>/Smad2<tm1Rob> PMID:9529255; 5 more
- t (t-complex): t<wPas1>/t<wPas1> PMID:7461454
- Pten: Pten<tm1Mak>/Pten<+> PMID:15492213; Pten<tm1.2Mwst>/Pten<tm1.2Mwst> PMID:20194734; Pten<tm1.1Gle>/Pten<tm1.1Gle> PMID:20194734; 1 more
- Dsp: Dsp<tm2Efu>/Dsp<tm2Efu> PMID:9864371
- Sp1: Sp1<tm1Phi>/Sp1<tm1Phi> PMID:9160753
- Wt1: Wt1<tm1Jae>/Wt1<tm1Jae> PMID:8395349
- Nr6a1: Nr6a1<tm1Coo>/Nr6a1<tm1Coo> PMID:11134352
- S100a8: S100a8<tm1Hume>/S100a8<tm1Hume> PMID:10438963
- Tjp1: Tjp1<tm1Sats>/Tjp1<tm1Sats> PMID:18353970
- Cul4b: Cul4b<tm1.1Yxg>/Y PMID:22606329
- f8ga: f8ga/f8ga PMID:15755804
- Tfap2c: Tfap2c<tm1Will>/Tfap2c<tm1Will> PMID:12015300
- Crb2: Crb2<tm1Vlcg>/Crb2<tm1Vlcg> PMID:22072575
- Gpi1: Gpi1<a-m1H>/Gpi1<a-m1H> PMID:8408535
- Por: Por<tm1Cbk>/Por<tm1Cbk> PMID:11742006
- Smarcc1: Smarcc1<tm1Rhs>/Smarcc1<tm1Rhs> PMID:11604513
- Ddx11: Ddx11<cetus>/Ddx11<cetus> PMID:22678773
- Has2: Has2<tm1Jam>/Has2<tm1Jam> PMID:10930438
- Rad54l2: Rad54l2<Gt(A016E03)Oaj>/Rad54l2<Gt(A016E03)Oaj> PMID:17374848
- Foxa2: Foxa2<tm1Jrt>/Foxa2<tm1Jrt> PMID:8069909; Foxa2<tm1Dnl>/Foxa2<tm1Dnl> PMID:8069910
- Exosc1: Exosc1<em1(IMPC)J>/Exosc1<em1(IMPC)J> PMID:37940010
- Ds: Ds/Ds<+> PMID:13587873
- l11Jus3: l11Jus3/l11Jus3 PMID:16466971
- Adam17: Adam17<tm1Imx>/Adam17<tm1Imx> PMID:9812885
- Hnf1b: Hnf1b<tm1Sce>/Hnf1b<tm1Sce> PMID:10518496
- Hoxd13: Hoxd13<tm1Ddu>/Hoxd13<tm1Ddu> PMID:8106170
- Ppp2ca: Ppp2ca<tm1Gotz>/Ppp2ca<tm1Gotz> PMID:9770493
- Nkx2-5: Nkx2-5<tm1Siz>/Nkx2-5<tm1Siz> PMID:10021345
- Zfr: Zfr<tm1Reb>/Zfr<tm1Reb> PMID:11283266
- Dad1: Dad1<tm1Wnt>/Dad1<tm1Wnt> PMID:10720432
- Rad9a: Rad9a<tm1Lieb>/Rad9a<tm1Lieb> PMID:15282322; Rad9a<tm1.1(KOMP)Wtsi>/Rad9a<tm1.1(KOMP)Wtsi> PMID:27671873
- Fn1: Fn1<tm1Hyn>/Fn1<tm1Hyn> PMID:8306876; Fn1<tm2.1Ref>/Fn1<tm2.1Ref> PMID:17591922
- Pold1: Pold1<tyrn>/Pold1<tyrn> PMID:35876795
- Bmp1: Bmp1<tm1Blh>/Bmp1<tm1Blh> PMID:8951074
- Serpinh1: Serpinh1<tm1Kzn>/Serpinh1<tm1Kzn> PMID:10995453
- t6ga: t6ga/t6ga PMID:15755804
- Rev3l: Rev3l<tm1Rwd>/Rev3l<tm1Rwd> PMID:11050392; Rev3l<tm1Esp>/Rev3l<tm1Esp> PMID:11050393; Rev3l<tm1Kaji>/Rev3l<tm1Kaji> PMID:11260255; 1 more
- Mtor: Mtor<tm1.1Koz>/Mtor<tm1.1Koz> PMID:15485918; Mtor<flat>/Mtor<flat> PMID:11707573
- Pbx1: Pbx1<tm1Mlc>/Pbx1<tm1Mlc> PMID:11566859
- Incenp: Incenp<tm1Khac>/Incenp<tm1Khac> PMID:10369859
- Smn1: Smn1<tm1Msd>/Smn1<tm1Msd> PMID:9275227
- Tenm4: Tenm4<l7Rn3-5R>/Tenm4<l7Rn3-5R> PMID:15489520
- Dact1: Dact1<tm1.1Bnrc>/Dact1<tm1.1Bnrc> PMID:19701191
- Rdh10: Rdh10<tm1a(KOMP)Wtsi>/Rdh10<trex> PMID:22319578
- Ddc (dopa decarboxylase): Ddc<tm1Umon>/Ddc<tm1Umon> PMID:28973165
- Fgfr1: Fgfr1<tm1Cxd>/Fgfr1<tm1Cxd> PMID:10191046; Fgfr1<tm1.1Upir>/Fgfr1<tm1.1Upir> PMID:12194867
- Scarb1: Scarb1<tm1Kri>/Scarb1<tm1Kri> PMID:10430941
- Itga5: Itga5<tm1Hyn>/Itga5<tm1Hyn> PMID:7508365
- Picalm: Picalm<tm1.2Tmae>/Picalm<tm1.2Tmae> PMID:25552701
- Ext1: Ext1<tm1Dews>/Ext1<tm1Dews> PMID:10926768
- Brca2: Brca2<tm1Brd>/Brca2<tm1Brd> PMID:9126738
- Bmpr1a: Bmpr1a<tm1Bhr>/Bmpr1a<tm1Bhr> PMID:8543149
- Trrap: Trrap<tm1.1Zqw>/Trrap<tm1.1Zqw> PMID:11544477
- Cripto: Cripto<tm1Eda>/Cripto<tm1Eda> PMID:9876177; Cripto<tm1.1Gmin>/Cripto<tm1.1Gmin> PMID:18268105
- Ezh2: Ezh2<tm1Jnw>/Ezh2<tm1Jnw> PMID:11390661
- Sco2 (SCO2 cytochrome c oxidase assembly protein): Sco2<tm1.1Easc>/Sco2<tm1.1Easc> PMID:19837698
- Nf2: Nf2<tm1Tyj>/Nf2<tm1Tyj> PMID:9171370
- Tmod1: Tmod1<tm1Sung>/Tmod1<tm1Sung> PMID:12543641
- Gcsh: Gcsh<em1(IMPC)H>/Gcsh<em1(IMPC)H> PMID:33569080
- Rasa1 (RAS p21 protein activator 1): Rasa1<tm1Paw>/Rasa1<tm1Paw> PMID:7477259
- Ctnna1: Ctnna1<Gt(pGT1.8geo)4Pgr>/Ctnna1<Gt(pGT1.8geo)4Pgr> PMID:9023354
- Mad2l1: Mad2l1<tm1Sorg>/Mad2l1<tm1Sorg> PMID:10892650
- Drgx: Drgx<tm1And>/Drgx<tm1And> PMID:11498051
- Ptk2: Ptk2<tm1Imeg>/Ptk2<tm1Imeg> PMID:7478517
- G6pdx: G6pdx<tm1Luz>/Y PMID:12169625
- w3ga: w3ga/w3ga PMID:15755804
- Rf: Rf/Rf
- Pdpk1: Pdpk1<tm1.2Mlw>/Pdpk1<tm1.2Mlw> PMID:12110585
- Cenpa: Cenpa<tm2Khac>/Cenpa<tm2Khac> PMID:12906131
- Txnrd1: Txnrd1<tm1.1Ees>/Txnrd1<tm1.1Ees> PMID:17697936
- Hnf4a: Hnf4a<tm1Dnl>/Hnf4a<tm1Dnl> PMID:7958910
- Cacna1c: Cacna1c<tm1Hfm>/Cacna1c<tm1Hfm> PMID:10973973; Cacna1c<tm2Hfm>/Cacna1c<tm2Hfm> PMID:10973973
- Pitx2: Pitx2<tm1Rsd>/Pitx2<tm1Rsd> PMID:10499586
- Nusap1: Nusap1<tm1.1Gcm>/Nusap1<tm1.1Gcm> PMID:20807801
- Syf2: Syf2<Gt(PST25562)Mfgc>/Syf2<Gt(PST25562)Mfgc> PMID:22448250
- Flrt3: Flrt3<tm1Rob>/Flrt3<tm1Rob> PMID:18448090
- Pmm2: Pmm2<tm1.1Cknr>/Pmm2<tm2.1Cknr> PMID:22157680
- Vps41: Vps41<tm1.1Ywd>/Vps41<tm1.1Ywd> PMID:22698281
- Vps26a: Vps26a<Tg(HB58)Cos>/Vps26a<Tg(HB58)Cos> PMID:1879343
- Kdr: Kdr<tm1Jrt>/Kdr<tm1Jrt> PMID:7596435
- Hgs: Hgs<tm1Sor>/Hgs<tm1Sor> PMID:10364163
- Htt (huntingtin): Htt<tm1Szi>/Htt<tm1Szi> PMID:7550343; Htt<tm1Mem>/Htt<tm1Mem> PMID:7618107
- Aurkb: Aurkb<tm1.2Mama>/Aurkb<tm2.2Mama> PMID:21613325
- Apaf1: Apaf1<Gt(IRESBetageo)XIX18Pgr>/Apaf1<Gt(IRESBetageo)XIX18Pgr> PMID:9753320
- Dnmt1: Dnmt1<tm1Jae>/Dnmt1<tm1Jae> PMID:1606615
- Gli3: Gli3<Xt-J>/Gli3<Xt-J> PMID:16720875
- Vangl2: Vangl2<Lp>/Vangl2<Lp> PMID:14039372; Vangl2<Lp>/Vangl2<+> PMID:19701191
